neuronal cell body
Sus scrofa, Gene Ontology annotations

The portion of a neuron that includes the nucleus, but excludes cell projections such as axons and dendrites.

Identifier: GO:0043025
Synonyms: neuron cell body; neuronal cell soma
Parent terms: is a cell body; part of somatodendritic compartment
Child terms with annotated genes: neuronal cell body membrane (10); axon hillock (3); perikaryon (67)
Aspect: cellular component
Evidence codes: IBA biological aspect of ancestor; IEA electronic annotation; ISS sequence or structural similarity

Genes annotated directly (6):
- VPS13A (vacuolar protein sorting 13 homolog A): is active in, IEA
- SOD1 (superoxide dismutase 1): located in, IEA; ISS
- GDPD5 (glycerophosphodiester phosphodiesterase domain containing 5): part of, IEA
- SCN11A (sodium voltage-gated channel alpha subunit 11): is active in, IEA
- KCNQ1 (potassium voltage-gated channel subfamily Q member 1): is active in, IEA
- SLC1A1 (solute carrier family 1 member 1): is active in, IEA | located in, IEA

Genes annotated directly: is active in, IBA (37):
BRINP1, BRINP2, BRINP3, CACNA1E, CARTPT, CHRNA7, CNTF, CRH, GPM6A, HMCN2, HSP90AA1, KCNB2, KCND1, KCNN1, KCNN2, KCNN3, KNCN, LOC100517427, MAP1S, MBP, NCAM1, PDE1A, PDYN, PENK, PNOC,
PTK7, RAB1A, RUFY3, SARM1, SNCA, SNCG, SORBS2, SRD5A1, STAU2, STRN, STRN4, UCN

Genes annotated directly: located in, IEA (82):
S100A5, RIN3, RAB17, HCFC1, PTPRF, ASCL1, GRIK2, ARHGEF2, DENND1A, P2RX6, STMN2, AMIGO1, GLRA1, TMEM50A, P2RX7, RTN4R, APOB, INPP5F, GRIN3B, TBX21, SLC6A3, FRMD7, EPHB2, CYP17A1, CNTN2,
SLC1A3, MAPK8IP2, TTBK1, GNA12, SLC38A7, MYO10, PI4K2A, ATP2B2, MYO6, MUL1, TUBB4A, CDC42, DPYSL2, DCTN1, DPYSL5, SEZ6L2, POLR2M, L1CAM, KREMEN1, KIF5C, TNN, PMM1, GRIN3A, RTN4, ZC4H2,
FZD3, PRKAA1, SPTBN2, ELOVL5, ALCAM, ZNF804A, ATP13A2, CACNA1A, TMPRSS3, TUBB3, PURA, ZPR1, SLC4A10, FBXO31, SYT5, LRRK2, PPP2R1A, SPTBN4, TANC1, RAC3, MAP2, SKOR1, SGSM2, IL6ST, PRKAA2,
NEUROG1, ENO2, PSEN1, SLC22A3, MYO1D, DAB2IP, DNER

Genes annotated directly: is active in, IBA | located in, IEA (18):
- PJVK (pejvakin)
- CIB1 (calcium and integrin binding 1)
- ERMN (ermin)
- KLHL14 (kelch like family member 14)
- MAP1A (microtubule associated protein 1A)
- PPP1R1B (protein phosphatase 1 regulatory inhibitor subunit 1B)
- NRSN1 (neurensin 1)
- SLC12A2 (solute carrier family 12 member 2)
- KCNA1 (potassium voltage-gated channel subfamily A member 1)
- GAL (galanin and GMAP prepropeptide)
- DSCAM (DS cell adhesion molecule)
- SEZ6L (seizure related 6 homolog like)
- MAST1 (microtubule associated serine/threonine kinase 1)
- NRSN2 (neurensin 2)
- MAP1B (microtubule associated protein 1B)
- SEZ6 (seizure related 6 homolog)
- KCND2 (potassium voltage-gated channel subfamily D member 2)
- SLC12A5 (solute carrier family 12 member 5)

Genes annotated directly: located in, ISS (4):
TGFB2 RACK1 ANG APOD

Further genes annotated to more specific terms (60):
A0A4X1TFD6, ADCYAP1, APP, ASTN2, ATOH7, AZIN2, CACNA1C, CD22, CDK5R1, CIB3, CIB4, CPLX1, CPLX2, CPNE5, CPNE6, CRMP1, CTNND2, DBNL, DIP2B, ELAVL4, EPM2A, FCHSD1, FLRT1, FMR1, FYN,
G3BP1, GAP43, GIGYF2, HDAC6, KCNB1, KCNC1, KCNC2, KCNC3, KCNC4, KCNK1, KLHL24, LRIT3, NAV2, NEURL1, NGFR, NPPA, OPRM1, RGS8, RNF112, RTN4RL1, RTN4RL2, SCN1B, SHTN1, SIRT2, SLC2A3,
SLC6A2, SMN1, SORCS2, SYAP1, TH, TMEM100, TMEM266, TPX2, UBXN2A, WDFY3
